microRNA set: Ptrhd1
Species: Mus musculus
Database: miEAA, miRTarBase mature

microRNAs (8):
mmu-miR-1938 mmu-miR-30a-5p mmu-miR-30b-5p mmu-miR-30c-5p mmu-miR-30d-5p mmu-miR-30e-5p mmu-miR-384-5p mmu-miR-546
